Serine/threonine-protein kinase pim-2 (PIM2)
Therapeutic Target Database, clinical trial target

Gene: PIM2
Synonyms: Pim-2h; PIM2
Class: Kinase
EC number: EC 2.7.11.1
Function: Proto-oncogene with serine/threonine kinase activity involved in cell survival and cell proliferation. Exerts its oncogenic activity through: the regulation of MYC transcriptional activity, the regulation of cell cycle progression, the regulation of cap-dependent protein translation and through survival signaling by phosphorylation of a pro-apoptotic protein, BAD. Phosphorylation of MYC leads to an increase of MYC protein stability and thereby an increase transcriptional activity. The stabilization of MYC exerted by PIM2 might explain partly the strong synergism between these 2 oncogenes in tumorigenesis. Regulates cap-dependent protein translation in a mammalian target of rapamycin complex 1 (mTORC1)-independent manner and in parallel to the PI3K-Akt pathway. Mediates survival signaling through phosphorylation of BAD, which induces release of the anti- apoptotic protein Bcl-X(L)/BCL2L1. Promotes cell survival in response to a variety of proliferative signals via positive regulation of the I-kappa-B kinase/NF-kappa-B cascade; this process requires phosphorylation of MAP3K8/COT. Isoform 1 is less active in this respect. Promotes growth factor-independent proliferation by phosphorylation of cell cycle factors such as CDKN1A and CDKN1B. Involved in the positive regulation of chondrocyte survival and autophagy in the epiphyseal growth plate.

Drugs by highest clinical status
Phase 1/2: LGH-447 (modulator)
Phase 1: AZD1208 (modulator)
Investigative: IDDBCP226234 (inhibitor); PMID21982499C14k (inhibitor)
